Organism: Homo sapiens
Source: KEA3, PIPs library
Content: binding partners predicted by PIPs

Interacting proteins (24):
- STAT5B (signal transducer and activator of transcription 5B)
- EGFR (epidermal growth factor receptor)
- KIT (KIT proto-oncogene, receptor tyrosine kinase)
- STAT3 (signal transducer and activator of transcription 3)
- CRKL (CRK like proto-oncogene, adaptor protein)
- PDGFRA (platelet derived growth factor receptor alpha)
- ERBB2 (erb-b2 receptor tyrosine kinase 2)
- PDGFRB (platelet derived growth factor receptor beta)
- TGFA (transforming growth factor alpha)
- CRK (CRK proto-oncogene, adaptor protein)
- INSR (insulin receptor)
- GRIA1 (glutamate ionotropic receptor AMPA type subunit 1)
- STAT1 (signal transducer and activator of transcription 1)
- ERBB3 (erb-b2 receptor tyrosine kinase 3)
- SHC1 (SHC adaptor protein 1)
- SHC3 (SHC adaptor protein 3)
- MAPK3 (mitogen-activated protein kinase 3)
- PTPN2 (protein tyrosine phosphatase non-receptor type 2)
- EFNB2 (ephrin B2)
- JAK2 (Janus kinase 2)
- CALM2 (calmodulin 2)
- PTPN11 (protein tyrosine phosphatase non-receptor type 11)
- PLCG2 (phospholipase C gamma 2)
- VAV2 (vav guanine nucleotide exchange factor 2)

Kinase: ERBB4 (erb-b2 receptor tyrosine kinase 4)
